cellular localization (GO:0051641)
Rattus norvegicus, miEAA, GO Annotations indirect mature

microRNAs (2):
rno-miR-9a-5p, rno-miR-29a-3p
